Organism: Homo sapiens
Source: MSigDB C2, Enrichment Map gene sets

Genes (6):
NFYA, NFYB, NFYC, RB1, SP1, SP3

Pathway: BIOCARTA_TERC_PATHWAY
